Organism: Homo sapiens
Source: DISEASES (Jensen lab), knowledge channel; confidence from 1 to 5

Genes annotated directly: confidence 5, MedlinePlus (7):
NPHS2, PLCE1, PIGA, WT1, NPHS1, LAMB2, PIGT

Further genes annotated to more specific terms (2):
LRP2 SMARCAL1

Term: proteinuria
A kidney disease that is characterized by the presence of excess proteins in the urine.
Identifier: DOID:576
Synonyms: proteinurias
Parent terms: is a kidney disease; is a Urination Disorders; is a Urological Manifestations
Child terms with annotated genes: Donnai-Barrow syndrome (1); nephrosis (6); hemoglobinuria (2)
